# Kartagener syndrome

Organism: Rattus norvegicus
Source: Alliance of Genome Resources disease annotations
Evidence codes: IEA electronic annotation

A primary ciliary dyskinesia that is characterized by sinusitis, bronchiectasis and situs inversus with dextrocardia resulting from dysfunction of the cilia during embryologic development.

Associated genes (15):
- Ap1b1 (adaptor related protein complex 1 subunit beta 1): implicated via orthology, IEA based on Ap1b1 (Mmu)
- Ccdc39 (coiled-coil domain 39 molecular ruler complex subunit): implicated via orthology, IEA based on Ccdc39 (Mmu)
- Ciroz (ciliated left-right organizer protein containing ZP-N domains): implicated via orthology, IEA based on Ciroz (Mmu)
- Daw1 (dynein assembly factor with WD repeats 1): implicated via orthology, IEA based on Daw1 (Mmu)
- Dnaaf3 (dynein, axonemal, assembly factor 3): implicated via orthology, IEA based on Dnaaf3 (Mmu)
- Dnah11 (dynein, axonemal, heavy chain 11): implicated via orthology, IEA based on Dnah11 (Mmu); IEA based on DNAH11 (Hsa)
- Dnah5 (dynein, axonemal, heavy chain 5): implicated via orthology, IEA based on DNAH5 (Hsa); IEA based on Dnah5 (Mmu)
- Dnai1 (dynein, axonemal, intermediate chain 1): implicated via orthology, IEA based on Dnai1 (Mmu); IEA based on DNAI1 (Hsa)
- Dnai2 (dynein, axonemal, intermediate chain 2): implicated via orthology, IEA based on Dnai2 (Mmu)
- Drc1 (dynein regulatory complex subunit 1): implicated via orthology, IEA based on Drc1 (Mmu)
- Foxj1 (forkhead box J1): implicated via orthology, IEA based on Foxj1 (Mmu)
- Mbl2 (mannose binding lectin 2): implicated via orthology, IEA based on MBL2 (Hsa)
- Odad2 (outer dynein arm docking complex subunit 2): implicated via orthology, IEA based on Odad2 (Mmu)
- Odad3 (outer dynein arm docking complex subunit 3): implicated via orthology, IEA based on Odad3 (Mmu)
- Slit2 (slit guidance ligand 2): implicated via orthology, IEA based on Slit2 (Mmu)

Identifier: DOID:0050144
Synonyms: dextrocardia, bronchiectasis, and sinusitis; immotile cilia syndrome, Kartagener type; Kartagener's syndrome; Kartagener's Triad; Kartageners syndrome; Kartageners triad
Parent terms: is a Respiratory System Abnormalities; is a primary ciliary dyskinesia; is a bronchiectasis; is a dextrocardia
